# mir205

Organism: Homo sapiens
Source: Harmonizome dataset GeneRIF Biological Term Annotations
Set type: biological term
Association: gene-biological term associations from literature-supported statements describing functions of genes
Measurement: association by literature curation

Genes (42):
- ACSL1 (acyl-CoA synthetase long chain family member 1)
- ACSL4 (acyl-CoA synthetase long chain family member 4)
- AXIN2 (axin 2)
- BCL2 (BCL2 apoptosis regulator)
- E2F1 (E2F transcription factor 1)
- EGLN2 (egl-9 family hypoxia inducible factor 2)
- ERBB2 (erb-b2 receptor tyrosine kinase 2)
- ESRRG (estrogen related receptor gamma)
- HMGB3 (high mobility group box 3)
- INPPL1 (inositol polyphosphate phosphatase like 1)
- ITGA5 (integrin subunit alpha 5)
- LRP1 (LDL receptor related protein 1)
- LRRK2 (leucine rich repeat kinase 2)
- MED1 (mediator complex subunit 1)
- MIR143 (microRNA 143)
- MIR145 (microRNA 145)
- MIR184 (microRNA 184)
- MIR200A (microRNA 200a)
- MIR200B (microRNA 200b)
- MIR200C (microRNA 200c)
- MIR204 (microRNA 204)
- MIR205 (microRNA 205)
- MIR21 (microRNA 21)
- MIR211 (microRNA 211)
- MIR214 (microRNA 214)
- MIR221 (microRNA 221)
- MIR24-1 (microRNA 24-1)
- MIR29B1 (microRNA 29b-1)
- MIR30D (microRNA 30d)
- MIR31 (microRNA 31)
- MIR342 (microRNA 342)
- MIRLET7F1 (microRNA let-7f-1)
- MIRLET7F2 (microRNA let-7f-2)
- PRKCE (protein kinase C epsilon)
- PTEN (phosphatase and tensin homolog)
- SMAD1 (SMAD family member 1)
- SMAD4 (SMAD family member 4)
- TMPRSS4 (transmembrane serine protease 4)
- TP53 (tumor protein p53)
- TP63 (tumor protein p63)
- TP73 (tumor protein p73)
- ZEB2 (zinc finger E-box binding homeobox 2)
